Organism: Canis lupus familiaris
Source: Gene Ontology annotations
Aspect: biological process
Evidence codes: IEA electronic annotation

Genes annotated directly (2):
- DDIT3 (DNA damage inducible transcript 3): involved in, IEA
- LOC102152602 (uncharacterized LOC102152602): involved in, IEA

GO term: negative regulation of determination of dorsal identity
Any process that stops, prevents, or reduces the frequency, rate or extent of determination of dorsal identity.
Identifier: GO:2000016
Parent terms: is a negative regulation of multicellular organismal process; is a regulation of determination of dorsal identity
Regulates: negatively regulates determination of dorsal identity
